# NONHSAG008571

Organism: Homo sapiens
Source: miEAA, NPInter precursor

microRNAs (3):
- hsa-mir-148a
- hsa-mir-148b
- hsa-mir-6807
